GO term: nuclear-transcribed mRNA catabolic process, deadenylation-dependent decay
Species: Sus scrofa
Database: Gene Ontology annotations
Description: A major pathway of degradation of nuclear-transcribed mRNAs that proceeds through a series of ordered steps that includes poly(A) tail shortening and that can regulate mRNA stability.
Identifier: GO:0000288
Synonyms: deadenylation-dependent mRNA decay; mRNA breakdown, deadenylation-dependent decay; mRNA catabolic process, deadenylation-dependent; mRNA catabolic process, deadenylylation-dependent; mRNA catabolism, deadenylation-dependent; mRNA catabolism, deadenylylation-dependent
Parent terms: is a nuclear-transcribed mRNA catabolic process; is a mRNA destabilization
Child terms with annotated genes: nuclear-transcribed mRNA poly(A) tail shortening (11); deadenylation-dependent decapping of nuclear-transcribed mRNA (7)
Aspect: biological process
Evidence codes: IBA biological aspect of ancestor; IEA electronic annotation

Genes annotated directly (7):
- CNOT1 (CCR4-NOT transcription complex subunit 1): involved in, IBA
- PABPN1L (PABPN1 like, cytoplasmic): involved in, IBA
- PAN2 (poly(A) specific ribonuclease subunit PAN2): involved in, IEA
- PAN3 (poly(A) specific ribonuclease subunit PAN3): involved in, IEA
- PDE12 (phosphodiesterase 12): involved in, IEA
- RC3H1 (ring finger and CCCH-type domains 1): involved in, IBA; IEA
- RC3H2 (ring finger and CCCH-type domains 2): involved in, IBA; IEA

Further genes annotated to more specific terms (15):
CNOT3, DCP2, SAMD4B, DCP1A, PNLDC1, LSM1, NOCT, DCP1B, PARN, CNOT6, CNOT9, PATL1, ZFP36L1, SPG11, DCPS
